# STK26 (serine/threonine kinase 26)

Organism: Homo sapiens
Source: KEA3, GTEx.coexp library
Content: genes co-expressed with the kinase across GTEx samples

Co-expressed genes (300):
EAF2, PI4K2B, SP110, LSM6, NFKBIE, IKZF3, PLAC8, RAVER1, MKI67, ARHGAP30, CXCR3, GPR15, TMEM131L, CDC42, LINC00618, REL, CEP135, SLFN13, DOCK2, P2RY10, SP140, RAP2C, IL21R, CXorf38, ANKRD44,
CD48, MITD1, PLEK, ACTR2, TNFRSF13C, FRMD6-AS2, IRF2, TCF23, UBE2J1, OAS1, CLECL1, GINS4, MASTL, DLEU2, SPN, ZNF724, RUFY4, NIN, LTA, GNGT2, SCIMP, MAP4K1, NCAPD2, RFC5, ALG10,
RAD51B, FCER2, NRM, POLQ, ADGRG5, TNFRSF17, HAUS8, SCLT1, TGIF2, BCAS4, PSMB8, FRMD7, MIR155HG, ZNF878, RSPO1, RMC1, TNFSF9, HELB, ZNF813, LCK, CENPM, SERPINE3, ABRACL, WDR76, CLEC2D,
CSTF3-DT, TMPPE, SKAP1, IL2RG, ARID3A, ITGA4, MOB1A, MTMR8, PIF1, TSPOAP1-AS1, TRAF1, CRLF3, NDE1, IRF4, TNF, IRF5, ABT1, CD58, RNGTT, MAD2L1, RAD51AP1, TASL, NPAT, IKZF2, CD70,
GPR174, FAM111B, ACTB, TAP1, PAX5, SMCHD1, MEF2B, SH3KBP1, PMAIP1, RILPL2, MX2, MYBL2, BCL2L12, OAS2, MYO1G, APOBEC3F, LGALS14, POLD3, ASB7, BLNK, APOBEC3B, ELF4, IFIH1, NUSAP1, ZNF296,
RAD18, AURKB, NCKAP1L, ITGB7, CCR7, TCL1A, ZC3H12D, CD86, FCRLA, ACTR3, BTLA, LINC00426, ZNF267, BATF, TRIM34, MALT1, BFSP2, PIK3AP1, GPR132, LY75, P2RY8, PNOC, CD27, DCLRE1C, ZUP1,
LINC00996, APOBEC3C, PLCG2, SPIB, LRRK1, XRCC5, ELF1, RHOH, MATN1-AS1, TLR10, WDFY4, FBXO46, RUMY2, SIT1, MCOLN2, TOPBP1, SLAMF1, SGO1, MCM3, HELLS, XXYLT1-AS2, MRE11, MICB, ZNF852, APOBEC3G,
TNFRSF8, EML2-AS1, DUSP2, SUZ12, GPR55, PFN1, TTF2, MOB3A, PIK3CD, UBL7-DT, POU2AF1, VRK1, SCARNA9, CD79A, ATAD5, TIFA, MCUB, EBI3, SLFN12L, CENPK, HCP5, IL9R, LINC01215, BTK, ZNF93,
FBXO5, RFC3, ORC1, TBL1X, HLA-DQA1, HSH2D, POLA2, BORA, TMSB4X, SASH3, APOBEC3H, WIPF1, AFTPH, SLAMF6, RINL, ZNF669, HMGB2, MIR3142HG, NRROS, MCM2, LAT2, LBR, RRM2, LY86, MR1,
VHL, PCNA, LYN, POU2F2, MCM5, TMEM156, ATP11B, WDHD1, DGUOK-AS1, APOBEC3D, CD40, ENTPD1, LINC01307, RAC2, CSK, TCF19, RFX5, HMGN4, GRB2, STAP1, RAB8A, TLR7, ALG1L2, MIS18BP1, PSMB9,
TMPO, CLEC17A, CAPZA1, NUP210, NCOA3, CD226, CD52, DAPP1, CD80, EDEM1, TEC, LMNB1, TET2, NFKB1, RUNX3, TNFRSF13B, NUP205, IRAG2, ARPC2, RGS10, ZCCHC7, GCSAM, STK4, SLAMF7, SINHCAF,
SEPTIN9, ESCO2, MTFR2, CDT1, PTPN6, CYTIP, EIF2AK2, IQGAP1, LPXN, PRIM1, NMI, TNFAIP8, PIK3CD-AS2, MIR5195, B3GNT2, GRAP, MCM6, ARPC5, EED, LAX1, CD53, PTPN22, POLD1, RUMY4, CCR6
